# lymph node disease

Organism: Homo sapiens
Source: DISEASES (Jensen lab), knowledge channel; confidence from 1 to 5

Genes annotated directly (1):
- ITPKC (inositol-trisphosphate 3-kinase C): confidence 5, MedlinePlus

Identifier: DOID:9942
Synonyms: lymph node disorder
Parent terms: is a lymphatic system disease
Child terms with annotated genes: lymphadenitis (1)
